Set: proprioception
Species: Homo sapiens
Database: Harmonizome dataset GO Biological Process Annotations 2023
Description: The series of events by which an organism senses the position, location, orientation, and movement of the body and its parts. Proprioception is mediated by proprioceptors, sensory nerve terminals found in muscles, tendons, and joint capsules, which give information concerning movements and position of the body. The receptors in the labyrinth are sometimes also considered proprioceptors. (Gene Ontology, GO_0019230)
Link: http://amigo.geneontology.org/amigo/term/GO_0019230
Set type: biological process
Association: gene-biological process associations from curated gene annotations
Measurement: association by literature curation

Genes (1):
TMEM150C
